Organism: Homo sapiens
Source: Alliance of Genome Resources disease annotations
Evidence codes: IAGP association of genotype and phenotype; IEA electronic annotation

Associated genes (2):
- PAX6 (paired box 6): implicated via orthology, IEA based on Pax6 (Mmu)
- MYOC (myocilin): implicated, IAGP PMID:23886590; IAGP PMID:23517641; IAGP PMID:20806035; 9 more

Disease: juvenile glaucoma
A primary open angle glaucoma early age of onset, rapidly progressive with more severely elevated and fluctuating intraocular pressures.
Identifier: DOID:1068
Synonyms: Glaucoma 1, Open Angle, A; glaucoma of childhood; GLC1A; MYOC-RELATED CONDITION
Parent terms: is a autosomal dominant disease; is a primary open angle glaucoma
